Gene list: cytoplasmic sequestering of transcription factor
Species: Homo sapiens
Database: Harmonizome dataset GO Biological Process Annotations
Description: The selective interaction of a transcription factor with specific molecules in the cytoplasm, thereby inhibiting its translocation into the nucleus. (Gene Ontology, GO_0042994)
Link: http://amigo.geneontology.org/amigo/term/GO:0042994
Set type: biological process
Association: gene-biological process associations from curated gene annotations
Measurement: association by literature curation

Genes (17):
- PKD1 (polycystin 1, transient receptor potential channel interacting)
- CCDC22 (CCC complex scaffolding subunit CCDC22)
- MXI1 (MAX interactor 1, dimerization protein)
- FAF1 (Fas associated factor 1)
- THRA (thyroid hormone receptor alpha)
- TACC3 (transforming acidic coiled-coil containing protein 3)
- NFKBIL1 (NFKB inhibitor like 1)
- MDFI (MyoD family inhibitor)
- G3BP2 (G3BP stress granule assembly factor 2)
- NFKBIA (NFKB inhibitor alpha)
- TONSL (tonsoku like, DNA repair protein)
- SUFU (SUFU negative regulator of hedgehog signaling)
- PKD2 (polycystin 2, transient receptor potential cation channel)
- SRI (sorcin)
- PSMD10 (proteasome 26S subunit, non-ATPase 10)
- NFKBIE (NFKB inhibitor epsilon)
- IL10 (interleukin 10)
